Organism: Mus musculus
Source: miEAA, GO Annotations indirect mature

microRNAs (2):
- mmu-miR-3082-5p
- mmu-miR-5101

microRNA set: regulation of complement activation, classical pathway (GO:0030450)
